Disease: encephalopathy due to defective mitochondrial and peroxisomal fission 2
Species: Danio rerio
Database: Alliance of Genome Resources disease annotations
Description: A syndrome characterized by delayed psychomotor development, severe hypotonia with inability to walk, microcephaly, and abnormal signals in the basal ganglia that has material basis in homozygous or compound heterozygous mutation in the MFF gene on chromosome 2q36.
Identifier: DOID:0060994
Synonyms: EMPF2; Leigh-like basal ganglia disease-optic atrophy-peripheral neuropathy syndrome; MFF-RELATED CONDITION; MFF-related encephalopathy due to mitochondrial and peroxisomal fission defect
Parent terms: is a autosomal recessive disease; is a Encephalopathy due to Defective Mitochondrial and Peroxisomal Fission
Evidence codes: IEA electronic annotation

Associated genes (2):
- mffa (mitochondrial fission factor a): implicated via orthology, IEA based on MFF (Hsa)
- mffb (mitochondrial fission factor b): implicated via orthology, IEA based on MFF (Hsa)
